Organism: Homo sapiens
Source: miEAA, GO Annotations indirect mature

microRNAs (4):
- hsa-miR-335-5p
- hsa-miR-20a-5p
- hsa-miR-196a-5p
- hsa-miR-17-5p

microRNA set: laminin complex (GO:0043256)
